Gene set: Salivary gland cancer adult
Species: Homo sapiens
Database: Enrichr library Rare Diseases GeneRIF Gene Lists
Set type: genes associated with a disease
Resource: https://www.ncbi.nlm.nih.gov/gene/about-generif

Genes (249):
MSANTD3, CLDN7, SOX2, P2RX7, CHCHD7, IL33, BSG, MMP9, THBS2, TWIST2, ATM, HCN2, CDH11, GATA3, HOXB9, EGFR, MAPK8, NFE2L2, CREM, DEFB1, SNAI2, TCEA1, ADIPOQ, CA12, AREG,
TIMP2, MMP7, CDH4, MELTF, TERT, MME, CXCL1, FLT1, BRAF, CTNNAL1, MIR155, PPARG, BMI1, RB1CC1, BDNF, CD44, NGF, STK11, THBS1, CRTC3, BRCA1, HMGA2, MTOR, MALT1, ENG,
TNFRSF25, USP22, MIR140, FGF2, PDGFA, NFIB, SPHK1, CDKN1A, PRDM1, KRAS, CREB1, CDK4, TP53, HRAS, CCND1, MSH2, TXN, PTHLH, RB1, VEGFD, NOS2, LYZ, PELP1, APEX1, STAT5A,
PIK3CA, MTNR1A, NBN, ENAH, PIN1, MUC6, ITGB3, VEGFC, EZR, PGR, FHIT, CXCL12, CRTC1, PTK2, CDH1, PTP4A3, BIRC5, NPM1, KIT, MMP2, EPHA2, EPAS1, AQP5, TNXB, MAPK3,
ANGPT2, CYLD, GMNN, MAML2, AQP1, UGT1A6, PA2G4, WT1, ID1, PRKD3, PRKD2, VEGFA, XRCC1, STAG2, ABCG2, CHAF1B, PTGS2, SBSN, BTBD7, CTSD, GDNF, CCL2, TFF3, FLT4, MTDH,
TMPRSS4, CEACAM5, CLDN3, CCN1, MDM2, NOTCH1, MAPK14, PXN, MCM3, SKP2, MCL1, PDCD4, KRT14, CDKN2A, TIMP1, ERBB2, MYB, MUC4, CA6, TGFB1, MIR133B, ILK, DICER1, NRP2, BCL2L12,
MIRLET7A1, NLRP3, SSX1, MLH1, PTEN, ANGPT1, USP44, AQP3, SLC2A1, NTRK3, L1CAM, PDGFRA, CAV1, SPN, FAS, NUMB, MTUS1, CDKN1B, PRKD1, TLR7, PLAG1, DNMT1, SS18, CXCR2, MET,
KLK14, EWSR1, S100P, BSND, RUNX3, NTRK2, GADD45A, SNAI1, SMARCA4, MCM2, AR, NTRK1, GDF5, BCL2L11, WWOX, IL6, ZEB2, HOXB13, ETV6, ACTA2, MIR320A, PROM1, EFNA1, SMARCB1, LGALS3,
MIR17HG, TP63, RELA, UGT1A7, RASSF1, NOTCH4, LEP, CCR5, CD24, BCL2, SOX10, TF, TLR5, SKA1, CTNNB1, PRDX1, DNMT3A, MKI67, SMR3A, CD274, PDPN, MT1F, BMP6, ACTN4, FSCN1,
HSPB1, MAGEA3, CRISP3, MAPK1, TWIST1, FGFR1, EPCAM, REG4, ALDH1A1, ALCAM, PDGFB, MUC1, HOXB7, EN1, ESR1, PLIN2, ACAN, WIF1, MACC1, SLC5A5, ANXA5, ATF1, SLC7A5, FBXW7
